# OSR2 (odd-skipped related transciption factor 2) (part 1 of 3)

Organism: Homo sapiens
Source: UniBind robust binding sites
Method: ChIP-seq peaks with a well-placed motif match, within 1000 bases of a transcription start site; from most of the collection's experiments

Genes with a site, most supported first (7358):
LINC01409 ENSG00000291215 AL645608.8 AL139287.1 INTS11 CPTP ATAD3A CDK11B FO704657.1 CDK11A ENSG00000227775 TMEM52 FAAP20 ENSG00000287828 ENSG00000227589 KCNAB2 NPHP4 RNF207 ENSG00000226944 HES3 ACOT7 PLEKHG5 KLHL21 UTS2 RERE
ENSG00000232912 SLC2A7 CTNNBIP1 LZIC NMNAT1 AL357140.2 AL354956.1 CLCN6 MTHFR RNU5E-4P PLOD1 DHRS3 ENSG00000288927 ENSG00000270620 LINC01783 RNU1-6P SLC66A1 AKR7A2 CAPZB CDA SH2D5 AL663074.1 USP48 LINC00339 LINC01635
ENSG00000289694 CDC42 ELOA PNRC2 MYOM3 ENSG00000232298 GRHL3 AL445648.1 CLIC4 ENSG00000259984 RPS6KA1 ARID1A ENSG00000290006 SYTL1 LOC105376892 ATP5IF1 ENSG00000290123 MED18 PHACTR4 TAF12 AL360012.1 RNU11 EPB41 ENSG00000277916 AC092265.1
RN7SL371P TXLNA CCDC28B TMEM35B ENSG00000284773 PSMB2 CLSPN STK40 AIRIM YRDC C1orf122 RRAGC PABPC4 BMP8B LOC101929536 CAP1 ZNF684 SLC2A1 SLC2A1-DT RNF220 RNU5F-1 RNU5E-6P PTCH2 ENSG00000226499 LINC01144
FAAH STIL CDKN2C EPS15-AS1 OSBPL9 ZFYVE9 CC2D1B AL513218.2 LRP8 ENSG00000225675 TMEM59 MIR4422HG PLPP3 AL592431.1 LINC01739 AL162400.3 FOXD3 FOXD3-AS1 ROR1-AS1 LINC01359 DNAJC6 ENSG00000290094 PDE4B ENSG00000238139 SRSF11
AL353771.1 CTH NEGR1 AL513166.1 ZZZ3 DNAJB4 TTLL7 SPATA1 GNG5 ENSG00000284882 CTBS ENSG00000289881 MCOLN3 AC092807.3 COL24A1 SH3GLB1 CLCA4-AS1 ENSG00000267561 PKN2 PKN2-AS1 LRRC8B AL596214.1 LRRC8C LRRC8C-DT ENSG00000271949
LRRC8D ENSG00000272931 AC104836.1 DR1 ENSG00000223745 ENSG00000224093 GCLM ARHGAP29-AS1 TLCD4 TLCD4-RWDD3 SLC71A1 ENSG00000288826 EXTL2 AC104506.1 DPH5 DPH5-DT KCNA2 RAP1A DDX20 LOC101928718 RPS15P1 PHTF1 DCLRE1B AP4B1 NRAS
MAN1A2 RNVU1-15 RNVU1-2A RNVU1-14 AC245014.3 LIX1L-AS1 RBM8A ENSG00000280778 HJV CHD1L GPHRB RNVU1-2 MIR6077 H3C13 BOLA1 CA14 AC242988.1 ECM1 FALEC ADAMTSL4 MIR4257 SETDB1 ZNF687 ZNF687-AS1 CGN
SNX27 NPR1 INTS3 SLC27A3 AQP10 IL6R-AS1 KCNN3 ZBTB7B ADAM15 SLC50A1 THBS3-AS1 MIR92B THBS3 MTX1 SCAMP3 RIT1 LMNA PMF1 PMF1-BGLAP MIR9-1HG HDGF ENSG00000226520 TAGLN2 PIGM COPA
NCSTN B4GALT3 ATF6 ATF6-DT UHMK1 UAP1 ENSG00000259788 PBX1-AS1 LRRC52-AS1 MGST3 AL358115.1 RPS17P6 POU2F1 ENSG00000272205 CD247 AL359962.3 ATP1B1 ENSG00000231424 VAMP4 KLHL20 ZBTB37 GAS5 RABGAP1L COP1 RASAL2
RASAL2-AS1 RALGPS2 ENSG00000273062 ENSG00000227141 XPR1 RGS16 TSEN15 C1orf21 C1orf21-DT EDEM3 GS1-204I12.4 TPR ODR4 CDC73 DENND1B ENSG00000229989 ZNF281 AC104461.1 DDX59 DDX59-AS1 TMEM9 PHLDA3 ETNK2 SLC60A1 CD55
LAMB3 KCNH1 ENSG00000234233 NSL1 FLVCR1 FLVCR1-DT RPS6KC1 PTPN14 MTARC1 ENSG00000286231 TLR5 LOC124904522 SUSD4 SEPTIN7P13 ENSG00000291068 ENSG00000275406 PARP1 CDC42BPA CCSAP RNA5SP78 C1orf198 ENSG00000223393 ENSG00000224436 RN7SL299P SIPA1L2
ENSG00000289057 AL359259.1 FMN2 AL359764.2 DRC8 ENSG00000272195 TFB2M CNST ZNF672 ADARB2 FBH1 ANKRD16 IL15RA AL390835.1 CELF2 USP6NL USP6NL-AS1 ENSG00000289920 DHTKD1 FAM107B SUV39H2 ENSG00000272853 PTER TRDMT1 VIM
HACD1 CACNB2 MIR1915 GPR158 MPP7 ENSG00000282996 ZNF438 AL359546.1 LOC124906892 KIF5B Y_RNA ITGB1 CREM HNRNPF ZNF487 CEP164P1 MAPK8 ANK3 AL592430.2 CDK1 ARID5B JMJD1C JMJD1C-AS1 ENSG00000228065 HNRNPH3
PBLD SLC25A16 AIFM2 DNAJB12 MIR4676 VCL AC010997.3 ZNF503-AS1 ZNF503 ZNF503-AS2 AL589863.2 KCNMA1 LDB3 BMPR1A AC067750.1 PAPSS2 AL138767.1 FGFBP3 FGFBP3-AS1 BTAF1 CPEB3 MARCHF5 HHEX LGI1 TBC1D12
SORBS1 ZNF518A AC021037.1 TLL2 TM9SF3 FRAT1 ERLIN1 SCD ENSG00000231188 PAX2 TLX1 TLX1NB LINC02681 OGA PSD FBXL15 TRIM8 ENSG00000272933 ARL3 SFXN2 ENSG00000166272 SFR1 ADD3 ADD3-AS1 SMC3
ADRA2A GPAM CASP7 SHTN1 AC023283.1 RN7SL749P INPP5F PLPP4 WDR11 WDR11-DT ENSG00000227307 NSMCE4A TACC2 CTBP2 AL589787.2 CYP2E1 RASSF7 LMNTD2 PHRF1 CEND1 SLC25A22 ART5 STIM1 TRIM21 ENSG00000291144
LMO1 DENND2B AKIP1 AMPD3 EIF4G2 LOC101928053 USP47 BMAL1 ENSG00000290083 ZDHHC13 NAV2-AS4 NAV2 KIF18A METTL15 PAX6 ENSG00000281880 DEPDC7 HIPK3 ENSG00000255207 CD59 PAMR1 IFTAP RAG2 ALKBH3-AS1 AC087521.3
SLC35C1 MAPK8IP1 PHF21A CSTPP1 CNOT12 AP000781.1 FAM111B ENSG00000289635 STX3 AP000640.1 VWCE FADS3 BEST1 FTH1 ENSG00000279491 SCGB1D2 LBHD1 UQCC3 BSCL2 TTC9C SLC3A2 RCOR2 OTUB1 STIP1 ENSG00000289486
PRDX5 TRMT112 ZNHIT2 AP003068.3 ENSG00000278952 MALAT1 LTBP3 ZNRD2 ENSG00000260233 SIPA1 RELA RELA-DT PACS1 AP006287.2 TOP6BL KDM2A CCND1 IL18BP LOC124902815 FAM168A MRPL48 UVRAG ENSG00000255507 TENM4 CCDC83
ENSG00000279742 PANX1 AMOTL1 BIRC2 ENSG00000288833 ELMOD1 NPAT ATM C11orf65 RDX C11orf52 NCAM1-AS2 AP003174.1 ENSG00000256717 ENSG00000279771 ENSG00000235910 PCSK7 RNF214 FXYD2 SCN4B SLC37A4 VPS11 LOC124902769 ABCG4 GRAMD1B
AP000821.1 RPUSD4 SIRAL1 DCPS TIRAP-AS1 BARX2 B4GALNT3 ENSG00000256837 AC005293.1 AC005912.2 TIGAR CD9 CHD4 MLF2 PTMS USP5 LRRC23 ENSG00000111671 RPL13P5 ENO2 CLSTN3 AC018653.3 FOXJ2 NECAP1 ENSG00000279865
RIMKLB LINC00612 A2M-AS1 LOC105369728 ENSG00000291107 GABARAPL1 ENSG00000256155 MANSC1 CREBL2 CDKN1B APOLD1 RPL37AP9 GPRC5A DERA PLEKHA5 PYROXD1 KCNJ8 LINC02955 ENSG00000255725 BHLHE41 AC022509.3 TM7SF3 MED21 CCDC91 AC022364.1
SINHCAF ETFBKMT RPLP2P4 FGD4 DNM1L ABCD2 GXYLT1 PRICKLE1 ENSG00000273015 ENSG00000289229 ARID2 AC121338.1 ZNF641 AC090115.1 ENSG00000258017 DNAJC22 MCRS1 ATF1 RNU6-87P SLC11A2 CSRNP2 NR4A1 SPRYD3 HOXC13-AS ENSG00000273046
MIR148B ENSG00000258086 AC079313.2 TMT1B ERBB3 ANKRD52 BAZ2A COXFA4L2 R3HDM2 R3HDM2-DT DDIT3 PPM1H TBK1 AC135279.4 RASSF3-AS1 LEMD3 AC026124.2 HMGA2-AS1 TMBIM4 ENSG00000228144 ENSG00000225422 CNOT2 PRANCR LGR5 ZFC3H1
THAP2 GLIPR1L2 PHLDA1 ENSG00000257839 OSBPL8 ENSG00000257526 CSRP2 PAWR ENSG00000258048 PPP1R12A PPP1R12A-AS1 TMTC2 AC091214.1 SLC6A15 DUSP6 AC010201.3 ENSG00000139323 POC1B-GALNT4 ATP2B1 ATP2B1-AS1 ENSG00000257345 SOCS2 SOCS2-AS1 MIR5700 TMCC3
PGAM1P5 AMDHD1 CCDC38 LINC02453 TMPO TMPO-AS1 ANKS1B NT5DC3 ENSG00000257327 HCFC2 GLT8D2 AC089983.2 CHST11 ALDH1L2 WASHC4 TCP11L2 WSCD2 ATXN2 ATXN2-AS AC009731.1 TBX3 SPRING1 FBXW8 KSR2 BICDL1
AC004263.1 DYNLL1 NRAV P2RX4 ANAPC5 KDM2B ORAI1 SETD1B PSMD9 ENSG00000256950 AC069503.4 B3GNT4 DENR CCDC62 SNRNP35 ATP6V0A2 LOC105370047 NCOR2 SCARB1 PGAM5 ZMYM5 AL355001.2 SKA3 MRPL57 LOC101928764
ENSG00000230022 MIR2276 GSX1 UBL3 ENSG00000225039 UBE2L5 USPL1 HMGB1 B3GLCT NBEA MAB21L1 DCLK1 PROSER1 NHLRC3 LHFPL6 ENSG00000215483 SLC25A15 SUGT1P3 WBP4 KBTBD6 KBTBD6-DT ENSG00000233821 ENOX1 AL162713.1 AL162713.2
TSC22D1 ENSG00000225727 SLC25A30 ENSG00000251015 ITM2B RB1 RB1-DT RCBTB1 AL158195.1 RNASEH2B WDFY2 NEK5 LOC101929657 VPS36 ENSG00000250299 ENSG00000273784 SUGT1 SUGT1-DT PCDH9 DACH1 AL353660.1 TBC1D4 COMMD6 UCHL3 ENSG00000261553
MYCBP2 LOC127898562 NDFIP2 NDFIP2-AS1 SPRY2 GPC5 GPR180 ABCC4 DNAJC3 DNAJC3-DT FARP1 ZIC2 AL355338.1 BIVM POGLUT2 BIVM-ERCC5 EFNB2 ABHD13 LIG4 ANKRD10 AL442128.2 ADPRHL1 PARP2 AL355075.4 RPPH1
PIP4P1 PNP ANG RNASE4 ENSG00000259171 SLC39A2 LOC101929718 HNRNPC SALL2 AJUBA ENSG00000280129 ACIN1 CIROP BCL2L2 THTPA AL136419.3 DHRS4L1 NRL EMC9 IRF9 IPO4 AL136295.17 TM9SF1 ENSG00000288820 NFATC4
STXBP6 FOXG1 SCFD1 AP4S1 STRN3 HEATR5A HEATR5A-DT ARHGAP5 ENSG00000258655 CFL2 BAZ1A-AS1 SRP54 ENSG00000258704 PPP2R3C PRORP ENSG00000258790 NFKBIA AL133304.1 RPS29 RN7SL1 AL139099.1 RN7SL2 AL627171.1 ENSG00000282885 ATL1
NIN PYGL NID2 SAMD4A AL161757.3 AP5M1 EXOC5 PCNX4 PCNX4-DT DHRS7 HIF1A ENSG00000258777 ENSG00000186369 AL390816.2 KCNH5 ZBTB25 ZBTB1 SPTB GPHN PALS1 RAD51B ACTN1 ACTN1-DT DCAF5 EXD2
CCDC177 SRSF5 DNAL1 ZNF410 YLPM1 TTLL5 ERG28 ADCK1 NRXN3 STON2 FOXN3-AS2 RPL21P11 ENSG00000275198 CALM1 AL512791.1 PPP4R3A ATXN3 CPSF2 NDUFB1 CCDC197 AL390254.1 RNU1-47P MIR4710 ZBTB42 TEDC1
AC100836.1 ENTREP2 TJP1 FMN1 SLC12A6 MEIS2 GPR176 EIF2AK4 ENSG00000137843 C15orf62 DLL4 EXD1 CHP1 MAPKBP1 HAUS2 LRRC57 ENSG00000285942 MAP1A RNU6-554P WDR76 FRMD5 AC051619.8 SEMA6D SHC4 GALK2
LYSMD2 RNU6-90P ENSG00000259712 ENSG00000259301 CCPG1 PIERCE2 DNAAF4 DNAAF4-CCPG1 NEDD4 SLTM MYO1E GTF2A2 FOXB1 ENSG00000289162 TLN2 TPM1 APH1B USP3-AS1 PPIB CSNK1G1 ENSG00000243403 AC013553.4 UBAP1L HACD3 SNAPC5
SMAD3 MAP2K5 MAP2K5-DT PIAS1 CORO2B GLCE PKM PARP6 NEO1 CD276 STRA6 CCDC33 MAN2C1 ENSG00000260274 UBE2Q2 LINGO1 AC104758.2 SKIC8 AC090607.5 HYKK CHRNA5 ZFAND6 AC023302.2 MEX3B BTBD1
MIR4515 UBE2Q2P1 LINC00933 AC115102.1 AC012291.2 ISG20 MFGE8 ABHD2 AC013565.3 SEMA4B TTLL13 ENSG00000261147 NGRN ENSG00000275674 IQGAP1 BLM CRTC3-AS1 PRC1 MCTP2 AC012409.1 ENSG00000259424 AL023881.1 RHBDL1 ANTKMT SSTR5
SSTR5-AS1 SNORA10 PGP ECI1 ABCA3 ABCA17P TEDC2-AS1 CEMP1 MIR3178 KCTD5 ENSG00000279901 SNORA3C PAQR4 TNFRSF12A MMP25 LINC00921 ENSG00000290183 TFAP4 HMOX2 DNAAF8 ANKS3 TXNDC11 ZC3H7A GSPT1 PARN
TMC7 GDE1 THUMPD1 SMG1P3 ENSG00000291073 SCNN1G UBFD1 EARS2 PLK1 RBBP6 SPNS1 ENSG00000261067 ENSG00000198106 ENSG00000289029 ENSG00000290680 ENSG00000205534 ENSG00000279583 ENSG00000238045 HIRIP3 INO80E LOC112694756 GDPD3 ENSG00000260219 ZNF48 SRCAP
SRCAP-AS1 KAT8 AC135050.5 RUSF1 RUSF1-DT SIAH1 LOC105371240 ADCY7 HNRNPA1L3 ENSG00000280392 MT1X ENSG00000259827 LOC388282 AC027682.4 THAP11 NRN1L AC020978.4 SLC7A6OS PRMT7 AP1G1 ATXN1L IST1 LDHD AC009163.6 KARS1
ENSG00000166848 ENSG00000279294 AC092275.1 GSE1 ENSG00000260443 ANKRD11 MC1R TUBB3 AC092143.2 RPH3AL ENSG00000262294 INPP5K PITPNA-AS1 RILP AC099684.3 ENSG00000279340 NCBP3 CAMKK1 ZZEF1 CYB5D2 RN7SL774P KIF1C INCA1 WSCD1 TXNDC17
KIAA0753 LOC122526780 MED31 C17orf100 ALOX12P2 AC113189.1 EIF4A1 ENSG00000264772 CD68 KDM6B ENSG00000279174 ENSG00000275011 HES7 VAMP2 MIR4521 CTC1 RANGRF SLC25A35 RPL26 ENSG00000263809 ENSG00000288750 MYOCD HS3ST3B1 ENSG00000290377 NCOR1
RASD1 ENSG00000280198 ALKBH5 ENSG00000262074 AC007952.4 SNORD3D ALDH3A2 ALDH3A1 SPECC1 USP22 KCNJ12 LINC03146 PIGS TRAF4 AC010761.2 AC024267.3 RNU6-920P SSH2 EFCAB5 ENSG00000266865 LOC107984974 LRRC37B ENSG00000264300 ENSG00000265574 RHOT1
LNCMB1 CDK5R1 MMP28 GGNBP2 MRM1 ENSG00000275613 SYNRG AC243585.2 ARHGAP23 MLLT6 AC006449.2 RNA5SP440 LRRC37A11P ENSG00000266013 PLXDC1 CDK12 ORMDL3 LRRC3C AC090844.2 THRA RARA KRT10-AS1 KRT15 P3H4 FKBP10
NKIRAS2 STAT3 NAGLU ENSG00000266929 PSMC3IP AC067852.5 EZH1 VPS25 CNTD1 COA3 BECN1 PSME3 MIR6781 BRCA1 NBR2 ETV4 MPP2 TMEM101 ENSG00000288877 ENSG00000291175 HOXB5 HOXB9 PHOSPHO1 FLJ40194 NGFR
ITGA3 PICART1 AC005921.2 ANKRD40 AC005920.1 AC005920.3 SPAG9 TOM1L1 TMEM100 DGKE C17orf67 COIL SCPEP1 ENSG00000264914 VEZF1 RNF43 SMG8 CLTC AC091271.1 TUBD1 RPS6KB1 ENSG00000280852 USP32 ACE DCAF7
ENSG00000288894 POLG2 DDX5 CEP95 ENSG00000291117 BPTF AMZ2 ARSG SOX9 SOX9-AS1 ENSG00000227036 CPSF4L CDC42EP4 TTYH2 MGC16275 ARMC7 LLGL2 FOXJ1 RNF157-AS1 ST6GALNAC2 LOC105274304 MXRA7 SEC14L1 SEPTIN9 CYTH1
TIMP2 C1QTNF1 AC100791.2 CBX4 TBC1D16 AC100791.3 AC116025.2 AC139149.1 SLC25A10 P4HB AC145207.2 MIR6787 CSNK1D ENSG00000287737 TGIF1 ANKRD12 NDUFV2-AS1 IMPA2 AP005131.2 ABHD3 GATA6 GATA6-AS1 CABLES1 ZNF521 RNF125
ENSG00000263917 NOL4 AC104985.2 MAPRE2 ONECUT2 PMAIP1 AC064801.1 KDSR KDSR-DT SERPINB8 LOC105372165 ENSG00000288828 ZNF516-AS1 HSBP1L1 MADCAM1 KISS1R CNN2 CIRBP FAM174C IZUMO4 MOB3A GADD45B TLE6 NCLN TJP3
DAPK3 YJU2 ENSG00000280247 MPND NRTN ARHGEF18 ENSG00000267852 LRRC8E TYK2 S1PR5 CDKN2D TMED1 C19orf38 ENSG00000267174 JUNB DNASE2 AC020934.2 MIR5695 ENSG00000279044 ENSG00000267519 PALM3 ENSG00000266913 SLC35E1 LOC105372295 MED26
ENSG00000141979 AC008737.3 MRPL34 MVB12A AC010319.3 FCHO1 SLC5A5 ENSG00000279617 MAST3 IFI30 TMEM59L AC092067.1 GMIP ZNF431 VSTM2B VSTM2B-DT AC011474.2 AC005597.1 TSHZ3 ENSG00000267662 AC011518.1 CHST8 FBXO27 MIR4530 TTC9B
PLD3 SERTAD3 SERTAD3-AS1 SHKBP1 TGFB1 EML2-AS1 SLC1A5 AC008622.2 CCDC9 AC008532.1 SACK1E RASIP1 HSD17B14 AC011450.1 RRAS PNKP ZNF808 ZNF888 ZNF321P TPRG1LP1 EIPR1 RRM2 CDK8P1 NBAS VSNL1
SDC1 ENSG00000217643 ASXL2 ENSG00000227938 WDR43 LTBP1 STRN ATL2 ENSG00000235009 SOS1 COX7A2L THADA C1GALT1C1L AC073283.2 FOXN2 LOC105374593 XPO1 ENSG00000226756 SLC1A4 SPRED2 LOC105369167 ENSG00000214533 DOK1 DNAH6 ATOH8
RNF103 LOC105373496 PDCL3 AC068057.1 SULT1C2 LIMS1 GCC2-AS1 SEPTIN10 SOWAHC ACTR3 AC110769.2 ENSG00000279957 LYPD1 DARS1 DARS1-AS1 ORC4 MBD5 LOC105373682 AC096589.1 GALNT5 ACVR1 UPP2 CSRNP3 SCN9A SCN7A
DLX2 DLX2-DT SP3 ENSG00000289296 SP9 HOXD11 NFE2L2 AC079305.1 PDE11A RBM45 CHROMR ZNF385B NUP35 GLS MYO1B MYO1B-AS1 ANKRD44 ENSG00000225979 MOB4 HSPD1 ORC2 ENSG00000183308 ENSG00000227946 ZDBF2 FZD5
KANSL1L AC006994.2 CTDSP1 AC068946.3 DNAJB2 LOC105373888 ENSG00000234193 ARL4C ASB1 AC093585.1 NRSN2 NRSN2-AS1 TGM3 LINC01730 SMOX SLC23A2 PAK5 AL354824.1 SLX4IP ISM1 TASP1 ZNF133 SEC23B NAA20 AL049648.1
LINC01431 BCL2L1 TM9SF4 NOL4L-AS1 MAPRE1 ASIP DYNLRB1 ACSS2 EDEM2 PROCR GDF5 CEP250 CPNE1 RBM12 SCAND1 RPN2 MROH8 CHD6 OSER1 OSER1-DT TOMM34 STK4 DBNDD2 LOC100131496 NCOA3
SULF2 ENSG00000237423 PREX1 AL161937.1 LINC01275 PTPN1 KCNG1 NFATC2 ENSG00000287886 AC006076.1 RAE1 PMEPA1 NKILA ATP5F1E ENSG00000289837 PPP1R3D FAM217B LSM14B ENSG00000289236 MTG2 ENSG00000289537 CABLES2 AL357033.3 ENSG00000277496 DIDO1
ENSG00000225978 HAR1B ENSG00000274915 YTHDF1 C20orf204 AL355803.1 NRIP1 MIR99AHG AP001172.2 CXADR LTN1 RWDD2B TIAM1 ENSG00000238220 SYNJ1 PAXBP1-AS1 OLIG2 OLIG1 AP000282.1 DONSON RCAN1 ENSG00000159216 CBR3-AS1 DOP1B ATP5MFP1
CLDN14-AS1 ENSG00000289221 HLCS DYRK1A AP001437.2 ETS2 ENSG00000289445 BRWD1 ENSG00000255568 ENSG00000227702 AP001619.1 AP001628.2 HSF2BP RRP1B PDXK SLX9 LINC01547 SLC19A1 ENSG00000288885 LOC101928796 AP001469.1 ADA2 CECR2 MICAL3 USP18
TXNRD2 ARVCF AC006547.2 TMEM191A LINC01637 THAP7 THAP7-AS1 TMEM191C YDJC TOP3B RSPH14 GUSBP11 ENSG00000290440 BCRP3 ENSG00000284233 ENSG00000237601 AL022323.5 KIAA1671 AL008721.2 AL020994.1 LOC105372988 RNU6-564P AC004832.4 DRG1 PISD
FBXO7 TOM1 AL008635.1 Z82244.2 RASD2 MYH9 CACNG2 ENSG00000234688 LGALS1 ENSG00000278948 APOBEC3B MRTFA EP300 MIR1281 ACO2 TOB2 ENSG00000289841 DESI1 XRCC6 SNU13 C22orf46P CCDC134 CENPM NAGA Z99716.2
ARFGAP3 PACSIN2 CDPF1 ENSG00000289858 TTC38 CELSR1 ENSG00000288754 TBC1D22A TRCR1 LOC105377205 MIR6821 TRABD SELENOO TRABD-AS1 AL022328.1 ITPR1 ITPR1-DT BHLHE40 RAD18 THUMPD3 AC026191.1 BRPF1 VGLL4 MKRN2OS CAND2
TPRXL LINC00690 KAT2B THRB ENSG00000228791 RARB NGLY1 EOMES TGFBR2 OSBPL10 CLASP2 PDCD6IP PDCD6IP-DT STAC MLH1 EPM2AIP1 MYRIP CTNNB1 ULK4 ENSG00000271192 ENSG00000288703 CRIPTO NBEAL2 SETD2 ENSG00000227398
PTPN23 PTPN23-DT MAP4 ZNF589 PFKFB4 IP6K2 LAMB2 GPX1 GNAI2 MAPKAPK3 ENSG00000273356 ENSG00000285685 PTPRG ATXN7 PRICKLE2-AS3 EOGT ENSG00000244513 FRMD4B FOXP1 LINC00877 LINC00870 SHQ1 GXYLT2 GBE1 CADM2
ENSG00000239614 NSUN3 DHFR2 COL8A1 RDUR ALCAM LINC01990 PLCXD2 LINC02044 AC092468.1 TIMMDC1 ENSG00000272662 FSTL1 WDR5B ENSG00000242531 WDR5B-DT SLC49A4 HSPBAP1 SEMA5B CCDC14 KALRN OSBPL11 LINC02614 RUVBL1 RAB7A
MBD4 IFT122 PIK3R4 ASTE1 NEK11 ACP3 SPSB4 RASA2 ATR PLOD2 PLSCR1 TSC22D2 MBNL1 ARHGEF26 ARHGEF26-AS1 DHX36 MME PLCH1-AS1 PLCH1 GMPS ENSG00000240875 AC092944.1 LXN C3orf80 IL12A-AS1
SPTSSB GOLIM4 AC069243.1 ENSG00000206120 MECOM ACTRT3 AC078802.1 LRRC31 RPL22L1 ECT2 NLGN1 ZMAT3 PIK3CA PIK3CA-DT GNB4 RPL29P34 ENSG00000278026 B3GNT5 ABCC5-AS1 EIF2B5 ENSG00000272721 MAGEF1 LOC107986163 AC107294.3 BCL6
ENSG00000289331 ENSG00000290021 TPRG1 ENSG00000234076 MIR944 P3H2 P3H2-AS1 MB21D2 LINC02026 ENSG00000289385 ENSG00000214145 XXYLT1 TNK2 ENSG00000224614 PCYT1A RNF168 ENSG00000232065 DLG1 ENSG00000226435 ENSG00000291192 FGFRL1 AC147067.1 LETM1 ZFYVE28 CFAP99
SH3BP2 HTT HTT-AS LRPAP1 LYAR ZBTB49 STX18 STX18-AS1 TBC1D14 AC097382.3 CPZ CPEB2 PROM1 LCORL PI4K2B RBPJ ENSG00000288940 ENSG00000251635 RFC1 SMIM14 SMIM14-DT AC095057.2 RBM47 LIMCH1 TMEM33
ENSG00000249771 SHISA3 KCTD8 NIPAL1 CNGA1 CHIC2 ENSG00000287534 EXOC1L CEP135 EXOC1-AS1 PAICS PPAT POLR2B EPHA5 EPHA5-AS1 UTP3 RUFY3 AC009570.1 ADAMTS3 ENSG00000250339 PF4 CXCL3 CXCL2 ENSG00000289241 NUP54
ENSG00000286074 ENSG00000288888 CCNI ENSG00000289496 RPL7P17 FRAS1 HNRNPD ENSG00000272677 RPL7AP26 SEC31A LIN54 COPS4 HELQ MRPS18C ARHGAP24 HERC6 HERC5 SMARCAD1 SMARCAD1-DT PDLIM5 NFKB1 AF213884.3 UBE2D3 ENSG00000246560 CXXC4-AS1
PPA2 NPNT COL25A1 COL25A1-DT MCUB PITX2 NEUROG2 ANK2 NDST4 SEC24D USP53 ENSG00000178636 GTF2IP12 ENSG00000291203 PDE5A BBS7 BBS7-DT BBS12 ENSG00000224786 LARP1B JADE1 ENSG00000248958 SLC7A11 ENSG00000145391 AC112236.2
MGST2 MAML3 SCOC GAB1 C4orf51 SLC10A7 NR3C2 DCLK2 LRBA RN7SL446P FBXW7 TRIM2 ENSG00000288637 RNU6-1196P KLHL2 PALLD ENSG00000249623 CLCN3 GALNT7 GALNT7-DT MIR4276 AC074194.1 IRF2 IRF2-DT SNX25
CFAP97 LRP2BP ANKRD37 TPPP ZDHHC11B LOC124906471 MED10 ENSG00000287031 NSUN2 SRD5A1 DNAH5 BASP1 BASP1-AS1 LOC646012 PURPL C5orf22 DROSHA TARS1 ENSG00000249572 AMACR ENSG00000289791 RAI14 AC025754.1 RAD1 RANBP3L
ENSG00000250629 PRKAA1 ENSG00000288911 OXCT1 ENSG00000286656 ENSG00000289206 ANXA2R TMEM267 AC114956.3 EMB MCIDAS GPBP1 ENSG00000289152 PDE4D ADAMTS6 NLN SGTB MAST4 PIK3R1 AC010280.1 LOC124900198 OCLN MRPS27 TNPO1 ARHGEF28
GCNT4 F2RL1 ENSG00000289924 AC108482.1 AP3B1 SCAMP1 SCAMP1-AS1 ARSB HOMER1 AC026726.1 MIR9-2 MEF2C POLR3G MBLAC2 AC123595.1 AC123595.2 ARRDC3 ENSG00000289274 MCTP1 RHOBTB3 ERAP2 LNPEP AC009126.1 PAM APC
REEP5 TRIM36 CCDC112 DTWD2 DMXL1 ENSG00000249494 PPIC ENSG00000249996 CEP120 ENSG00000249112 ALDH7A1 MEGF10 MEGF10-DT SLC12A2 SLC12A2-DT ADAMTS19 ENSG00000249421 CHSY3 SAR1B SEC24A TGFBI SMAD5 ENSG00000274934 ENSG00000275646 ENSG00000277524
GFRA3 REEP2 EGR1 HSPA9 CTNNA1 LRRTM2 ENSG00000280987 SNHG4 NRG2 CYSTM1 PCDHAC2 AC010223.1 DIAPH1 ENSG00000228737 FGF1 RPL35AP17 ENSG00000239602 PPP2R2B DPYSL3 JAKMIP2 MARCOL ADRB2 ARHGEF37 NDST1 RNF145
IL12B CREBRF ENSG00000251670 MIR4634 AC139493.2 ENSG00000280139 RNF44 RN7SL684P RAB24 PRELID1 ENSG00000246596 ENSG00000290968 RMND5B CANX MAML1 SQSTM1 ZFP62 AC008443.9 FOXQ1 SERPINB1 MIR4645 SSR1 ENSG00000219993 TMEM14B TMEM14B-DT
ENSG00000272162 PHACTR1 RNF182 RNU6-522P DTNBP1 STMND1 RNF144B E2F3 ENSG00000289981 DCDC2 C6orf62 LINC02828 TRIM38 H4C2 H3C2 H3C9P HMGN4 LINC00240 ENSG00000287966 H2AC11 H2BC15 H2AC15 ZSCAN31 ENSG00000289467 ENSG00000290051
ZKSCAN3 GABBR1 TRIM15 GNL1 ABCF1 ENSG00000290047 DDR1 ENSG00000288587 MCCD1 RPL15P4 CSNK2B GPANK1 CLIC1 VARS1 GPSM3 HLA-DQA1 BRD2 AL645941.1 MIR3934 ILRUN ILRUN-AS1 TEAD3 MAPK14 PIM1 KCNK5
TBCC CNPY3 ENSG00000287825 PEX6 XPO5 POLH VEGFA SCIRT SUPT3H RUNX2 ENSG00000271857 CD2AP ENSG00000270761 ENSG00000164393 ELOVL5 LRRC1 LRRC1-DT DST ENSG00000231441 BEND6 KIAA1586 PTP4A1 AL135905.1 LOC128125822 PHF3
LMBRD1 FAM135A FAM135A-AS1 SMAP1 MIR30A EEF1A1 SENP6 ENSG00000217488 ENSG00000231533 ELOVL4 LOC124901351 DOP1A ENSG00000280232 ENSG00000213204 CFAP206 AKIRIN2 SRSF12 BACH2 ENSG00000260271 KLHL32 POU3F2 ATG5 BEND3 PDSS2 SNX3
ENSG00000286562 AFG1L CD164 AL359711.2 CDK19 RPF2 REV3L TRAF3IP2-AS1 LAMA4 ENSG00000289198 HDAC2 ENSG00000228624 AL050331.2 DSE ASF1A GJA1 HSF2 PKIB HEY2 HINT3 KIAA0408 PTPRK ENSG00000289190 SGK1 AL355881.1
ENSG00000220378 MAP7 MAP3K5 IFNGR1 NHSL1 CITED2 VTA1 NMBR FUCA2 TAB2 PCMT1 LRP11 RAET1E-AS1 ULBP2 ZBTB2 DCPH1 RMND1 ARID1B LOC115308161 ENSG00000288910 MIR3692 SNX9 SRP72P2 TMEM181 RSPH3
TAGAP-AS1 C6orf118 ENSG00000112541 LINC00602 FAM20C GPR146 TMEM184A MIR4648 SDK1 SDK1-AS1 SNORA80D COXFA4 AC007029.1 VWDE AHR LOC101927609 ENSG00000283321 MIR1302-6 ENSG00000285592 IL6 KLHL7 ENSG00000230658 NUP42 CBX3 HNRNPA2B1
HOXA1 HOTAIRM1 ENSG00000276528 ENSG00000253552 HOXA5 HOXA7 HOXA9 HOXA11 HOXA11-AS ENSG00000273961 ENSG00000276496 ENSG00000278334 TAX1BP1 TAX1BP1-AS1 ENSG00000225264 DPY19L2P3 ZNRF2 NOD1 AVL9 LSM5 ENSG00000237004 RP9P BBS9 RP9 BMPER
HERPUD2 HERPUD2-AS1 MATCAP2 EPDR1 INHBA GLI3 ENSG00000290065 LINC00957 ENSG00000285596 ENSG00000290758 YKT6 UPP1 ZNF680 LOC100996437 AUTS2 GTF2IP4 SPDYE10 FZD9 CLDN4 GTF2I CASTOR2 TMEM120A MAGI2 MAGI2-AS3 SEMA3E
TMEM243 RUNDC3B CDK14 AC002456.1 SLC25A13 DLX5 ASNS TMEM130 KPNA7 PDAP1 BUD31 MCM7 AP4M1 TAF6 CNPY4 CASTOR3P TSC22D4 AGFG2 PCOLCE AZGP1P2 PUS7 NRCAM PNPLA8 IFRD1 LSMEM1
MIR3666 MDFIC ENSG00000004866 MIR6132 MTND4P6 FAM3C TMEM229A AC006148.1 GPR37 IMPDH1 CCDC136 IRF5 STRIP2 NRF1 AC078846.1 LINC-PINT MKLN1 CYREN AC083862.3 ENSG00000271414 CREB3L2-AS1 PARP12 RNU1-58P MRPS33 GSTK1
FAM131B ZYX FAM131B-AS2 TPK1 ZNF398 ZNF425 RN7SL521P REPIN1 KCNH2 SMARCD3 RHEB PRKAG2 ENSG00000290095 GALNT11 HTR5A EN2 EN2-DT LOC389602 ENSG00000289418 DYNC2I1 ENSG00000288985 ARHGEF10 KBTBD11 KBTBD11-AS1 AC019257.2
MYOM2 AGPAT5 ENSG00000249898 LOC101929269 XKR6 MTMR9 AF131216.4 NEIL2 CTSB LONRF1 DLC1 TUSC3 ZDHHC2 MTUS1 FGL1 PSD3 SH2D4A FHIP2B NUDT18 HR HRURF LGI3 CCAR2 LOC105379321 RHOBTB2
SLC25A37 STC1 AC107373.2 ENSG00000289357 ADRA1A TRIM35 PTK2B PBK LOC100130612 EXTL3 EXTL3-AS1 SARAF AC044849.1 ENSG00000247134 AC124067.1 LINC01605 ASH2L BAG4 LSM1 PLPP5 TACC1 THAP1 ENSG00000286837 POMK ENSG00000254348
SPIDR UBE2V2 TCEA1 LOC105375840 BHLHE22-AS1 PDE7A ENSG00000272192 DNAJC5B SGK3 EYA1 KCNB2 JPH1 GDAP1 PEX2 ENSG00000288756 ZC2HC1A ENSG00000286675 LINC01607 RPSAP47 AC012533.1 WWP1-AS1 NBN PIP4P2 CFAP418 CFAP418-AS1
POP1 RIDA RNF19A YWHAZ NCALD LOC101927245 AZIN1 ENSG00000289653 RIMS2 OXR1 SYBU ENSG00000248050 DSCC1 COL14A1 ZHX1 NTAQ1 ATAD2 FBXO32 ENSG00000253227 TMEM65 SQLE SQLE-DT ENSG00000253438 MYC CYRIB
